Organism: Homo sapiens
Source: Harmonizome dataset HPO Gene-Disease Associations
Set type: phenotype
Association: gene-phenotype associations by mapping disease genes to disease phenotypes
Measurement: association by data aggregation

Genes (11):
COA5, COX10, COX14, COX20, COX6B1, CTNS, FAH, FASTKD2, OCRL, PET100, TACO1

Gene set: renal fanconi syndrome
An inability of the tubules in the kidney to reabsorb small molecules, causing increased urinary loss of electrolytes (sodium, potassium, bicarbonate), minerals, glucose, amino acids, and water. (Human Phenotype Ontology, HP_0001994)
Link: http://compbio.charite.de/hpoweb/showterm?id=HP:0001994
